Transcription factor: DEAF1 (DEAF1 transcription factor)
Species: Homo sapiens
Database: ChEA3 tissue library, skin
Content: genes co-expressed with the factor in samples of this tissue

Co-expressed genes (300):
MAZ, TMUB1, CDK16, BTBD2, FKBP8, IRF2BP1, CCDC106, RABL6, PIK3R2, ATG4B, CSNK1E, NADK, RNF40, RPS2, MAP2K2, STRN4, RAC3, HSF1, STK11, CSNK1G2, GDI1, MTA1, PPP4C, MBD3, NSMF,
SOX12, KLHDC3, NELFB, TMEM250, SZRD1, ZNF358, MAF1, LRP3, MGAT4B, TMEM129, USF2, PKN1, ARHGAP39, TAB1, PFKL, INO80E, EEF2, FAM234A, CENPB, FUZ, EMD, KCTD17, BAG6, PYCR2, UBE2M,
PPP2R1A, NR2F6, CTB-50L17.10, MRPS34, SGTA, ZNF768, ZNF205, DYRK1B, PSKH1, PCSK4, CDIPT, RNF187, FBXW5, SIX5, STARD3, APBB1, ZNF777, ECI1, TBC1D10B, TMEM198, GNA11, CD2BP2, ISYNA1, ABHD12, TCEA2,
ZNF703, ZNF787, MACROD1, PPP5C, GNB2, LRFN4, ATF4, FZR1, BSG, CDC34, B4GAT1, MAPK3, SMARCB1, TMEM259, SLC4A2, FBXL19, SBF1, LONP1, PRKCSH, XAB2, PTOV1, SCAMP4, SLC25A6, NUCB1, SENP3,
ST6GALNAC6, REPIN1, FGD1, LZTS2, B4GALT2, REXO1, AAMP, AP3D1, SF3A2, FASTK, WDTC1, PLEKHM2, WIZ, TRAF7, OGFR, PARD6A, TRABD, AKAP8L, PGAP6, SLC25A23, SCAF1, SGSM3, AKT1, TP53I13, ZDHHC1,
TBC1D9B, CALM3, SNRNP70, AGPAT2, C1orf35, TPRN, RPL29, PYGO2, DYNC2I2, SHISA5, HES4, INTS15, RBM15B, SUPT5H, NEURL4, GNL1, MEGF8, SCYL1, COPE, MTCH1, NFKBIL1, TAF6L, GRINA, GTPBP1, SSBP4,
PTPRU, CORO1B, BOD1, CEP131, PNPLA6, SLC33A2, UBA1, CIMAP1D, ZNF865, DHX30, RAB1B, RBM42, MADCAM1, MRPL37, ELK1, HOXC5, IFT140, DIRAS1, MED16, SHARPIN, MAPK7, GPAA1, RANBP3, SMG5, EIF3G,
ATP6AP1, ZDHHC18, EVI5L, UBXN6, ZBTB22, PIN1, PHGDH, GGT7, APH1A, PDXP, MIF, TBKBP1, FAM50A, PGLS, AP2A1, CARM1, TAOK2, OBSL1, PNCK, AGAP3, C8orf82, MIIP, EMC10, PELP1, PIAS4,
SCAP, CPSF1, MXD4, DAPK3, THOP1, SDF4, LLGL1, ATXN7L3, PIGQ, ZFTRAF1, ABCA2, GPS1, LMF2, ZBTB45, GSK3A, SPATA2L, WDR6, HDHD5, FAAP100, SELENON, ZNF428, NT5C3B, ZNF653, IQSEC2, ANKRD13B,
PPP6R1, TMEM184B, DDRGK1, RAB11B, SPINDOC, NME4, KHSRP, PRCC, LRRC73, AGBL5, TRIR, TELO2, DCAF15, SCAND1, TMEM115, UBE2J2, CHCHD10, STUB1, MIB2, GFER, GPR137, RPL7A, MCRIP1, ADAT3, VEGFB,
ADCK2, ZMYND19, MAPK8IP1, ZNF282, TMEM94, ZER1, TSC22D4, RFNG, ATG4D, TOM1, MVB12A, TLE5, STK25, EEF1G, UPF1, PTPA, RAB11FIP3, LRRC45, RNF167, DVL2, UBTD1, ZNF837, INTS1, LMAN2, BAX,
CLPTM1, EMX1, DNAAF3, CRYGD, GRAMD1A, TAF6, PEX10, CIZ1, DOHH, DPP7, RBM38, SORBS3, CTDNEP1, SHISA8, PPP1R12C, TAFAZZIN, USP20, MAP1LC3A, ANAPC2, PPP1R16A, ARHGDIA, TRMT2A, RNF126, MED25, RASGEF1C
